# CRLF-CLCF1 complex

Organism: Macaca mulatta
Source: Gene Ontology annotations
Aspect: cellular component
Evidence codes: IBA biological aspect of ancestor; IEA electronic annotation

A heterodimeric protein complex that is composed of cardiotrophin-like cytokine factor 1 (product of the CLCF1 gene) and cytokine receptor-like factor 1 (product of the CRLF gene) and is secreted into the extracellular space. The CRLF-CLCF1 complex is a ligand for the ciliary neurotrophic factor (CNTF) receptor complex.

Genes annotated directly (1):
- CRLF1 (cytokine receptor like factor 1): part of, IBA; IEA

Identifier: GO:0097058
Parent terms: is a extracellular protein-containing complex
